Organism: Homo sapiens
Source: Harmonizome dataset PhosphoSitePlus Phosphosite-Disease Associations
Set type: disease
Association: protein-disease associations where mutation of phosphosite on protein is implicated in disease
Measurement: association by literature curation

Genes (19):
AKT1, AKT2, BAD, CTNNB1, ERBB3, GSK3B, IRS2, JUN, JUND, MTOR, MYC, PAK1, PAK2, PLEKHA6, RIPOR1, STK4, SYNM, TNS3, TP53

Gene list: ovarian cancer
A female reproductive organ cancer that is located_in the ovary. (Human Disease Ontology, DOID_2394)
